Pathway: Bevantolol Action Pathway
Species: Homo sapiens
Database: PathWhiz, Enrichment Map gene sets
Identifier: PW000645

Genes (47):
- HCN4 (hyperpolarization activated cyclic nucleotide gated potassium channel 4)
- KCNA5 (potassium voltage-gated channel subfamily A member 5)
- ABCC8 (ATP binding cassette subfamily C member 8)
- ATP1A1 (ATPase Na+/K+ transporting subunit alpha 1)
- TPM1 (tropomyosin 1)
- KCND3 (potassium voltage-gated channel subfamily D member 3)
- SNTB2 (syntrophin beta 2)
- CACNA2D2 (calcium voltage-gated channel auxiliary subunit alpha2delta 2)
- ABCC9 (ATP binding cassette subfamily C member 9)
- FXYD2 (FXYD domain containing ion transport regulator 2)
- SNTA1 (syntrophin alpha 1)
- KCNJ2 (potassium inwardly rectifying channel subfamily J member 2)
- ATP1A4 (ATPase Na+/K+ transporting subunit alpha 4)
- KCNH2 (potassium voltage-gated channel subfamily H member 2)
- KCNE1 (potassium voltage-gated channel subfamily E regulatory subunit 1)
- CACNA1C (calcium voltage-gated channel subunit alpha1 C)
- PRKAR1A (protein kinase cAMP-dependent type I regulatory subunit alpha)
- ATP1B3 (ATPase Na+/K+ transporting subunit beta 3)
- KCNE2 (potassium voltage-gated channel subfamily E regulatory subunit 2)
- TPM2 (tropomyosin 2)
- CACNB1 (calcium voltage-gated channel auxiliary subunit beta 1)
- KCNJ5 (potassium inwardly rectifying channel subfamily J member 5)
- SCN5A (sodium voltage-gated channel alpha subunit 5)
- ATP2A2 (ATPase sarcoplasmic/endoplasmic reticulum Ca2+ transporting 2)
- PRKACA (protein kinase cAMP-activated catalytic subunit alpha)
- ATP1B4 (ATPase Na+/K+ transporting family member beta 4)
- ATP1A3 (ATPase Na+/K+ transporting subunit alpha 3)
- ALG10B (ALG10 alpha-1,2-glucosyltransferase B)
- CACNA1H (calcium voltage-gated channel subunit alpha1 H)
- SNTB1 (syntrophin beta 1)
- KCNJ11 (potassium inwardly rectifying channel subfamily J member 11)
- KCNK1 (potassium two pore domain channel subfamily K member 1)
- KCNJ3 (potassium inwardly rectifying channel subfamily J member 3)
- KCNQ1 (potassium voltage-gated channel subfamily Q member 1)
- SLC8A1 (solute carrier family 8 member A1)
- DLG1 (discs large MAGUK scaffold protein 1)
- PLN (phospholamban)
- ATP1B1 (ATPase Na+/K+ transporting subunit beta 1)
- CHRM2 (cholinergic receptor muscarinic 2)
- ATP1B2 (ATPase Na+/K+ transporting subunit beta 2)
- KCNJ4 (potassium inwardly rectifying channel subfamily J member 4)
- ADRB1 (adrenoceptor beta 1)
- ATP1A2 (ATPase Na+/K+ transporting subunit alpha 2)
- KCNIP2 (potassium voltage-gated channel interacting protein 2)
- KCNJ8 (potassium inwardly rectifying channel subfamily J member 8)
- CACNA1G (calcium voltage-gated channel subunit alpha1 G)
- RYR2 (ryanodine receptor 2)
